Kinase: PDPK2P (3-phosphoinositide dependent protein kinase 2, pseudogene)
Organism: Homo sapiens
Source: KEA3, prePPI library
Content: binding partners predicted by PrePPI

Interacting proteins (209):
AAK1, ABL1, ABL2, ACVR1C, AKT1, AKT2, AKT3, ANKK1, ANKRD63, ANKRD66, ARAF, AURKA, AURKC, BMX, BRSK1, CAMK1D, CAMKK1, CAMKK2, CAMKV, CCNB1, CCND1, CCND3, CDK1, CDK2, CDK3,
CDK4, CDK5, CDK9, CDKL2, CDKL4, CHEK1, CHEK2, CHUK, CIT, CSNK1A1, CSNK1A1L, CSNK1E, CSNK1G1, CSNK1G2, CSNK1G3, CSNK2A1, DAPK1, DAPK2, DAPK3, DCLK1, DCLK2, DCLK3, DYRK3, EGFR, EIF2AK2,
EPHA10, EPHA5, EPHA6, EPHB2, ERBB2, ERBB3, ERBB4, ERN2, FGFR2, FYN, GRK1, GRK2, GRK4, GRK5, GRK7, GSK3A, GSK3B, GUCY2C, HIPK3, HIPK4, HSP90AA1, IKBKB, ILK, IRAK1, IRAK4,
ITK, JAK1, JAK2, LATS1, LIMK1, LTK, LYN, MAK, MAP2K1, MAP2K7, MAP3K1, MAP3K10, MAP3K11, MAP3K14, MAP3K15, MAP3K19, MAP3K2, MAP3K21, MAP3K3, MAP3K4, MAP3K5, MAP3K7, MAP3K8, MAP4K1, MAP4K2,
MAP4K5, MAPK1, MAPK14, MAPK3, MAPK4, MAPKAPK5, MARK2, MARK3, MAST3, MAST4, MELK, MINK1, MKNK1, MKNK2, MLKL, MTOR, MYLK2, MYLK3, NEK10, NEK2, NEK4, NEK5, NEK6, NEK7, NEK8,
NEK9, NIM1K, NPR1, NRBP2, NUAK2, OXSR1, PAK1, PAK2, PAK3, PAK4, PDPK1, PDPK2P, PHKG1, PHKG2, PIK3R4, PIM3, PKN1, PKN2, PKN3, PLK1, PLK2, PLK3, PNCK, PPP1R16A, PRKAA1,
PRKACA, PRKACB, PRKACG, PRKAR1B, PRKAR2A, PRKAR2B, PRKCA, PRKCB, PRKCD, PRKCE, PRKCH, PRKCI, PRKCQ, PRKCZ, PRKD1, PRKD2, PRKD3, PRKX, PRKY, PSKH1, PSKH2, PTK2, PXK, RAF1, RBM34,
RIOK3, ROCK1, RPS6KA1, RPS6KA3, RPS6KA5, RPS6KB1, RPS6KB2, RPS6KC1, SCYL1, SGK1, SGK2, SGK3, SNRK, SRC, SRPK1, SRPK2, STK11, STK16, STK17B, STK24, STK25, STK3, STK32B, STK32C, STK4,
STKLD1, TAOK1, TGFBR1, TLK2, TP53RK, TSSK2, ULK1, ULK2, YWHAE
